Organism: Drosophila melanogaster
Source: FlyBase phenotype annotations (phenotypic class, or the anatomical structure affected)

Genes whose perturbation gives this phenotype (15):
- yl (yolkless): yl<1> PMID:2886508; yl<262b> PMID:2886508; yl<19> PMID:2886508; 14 more
- sisA (sisterless A): sisA<unspecified> PMID:10790394
- Marf1 (Meiosis regulator and mRNA stability factor 1): Marf1<null> (oogenesis stage S14) PMID:30279526; Marf1<RL1> (oogenesis stage S14) PMID:30279526
- Vps45 (Vacuolar protein sorting 45): Vps45<JJ2> (germline clone) PMID:18685079
- sktl (skittles): sktl<2.3> (germline clone) PMID:19050045
- Rok (Rho kinase): Rok<2> (germline clone) PMID:16887114
- Rbsn-5 (Rabenosyn-5): Rbsn-5<40-3> (germline clone) PMID:18685079
- Rab5 (Rab5): Rab5<2> (germline clone) PMID:19050045; Rab5<2> (germline clone) PMID:18685079
- EndoB (Endophilin B): EndoB<54> PMID:24401369
- lsn (larsen): lsn<NN31> PMID:19571114; lsn<XX3> PMID:19571114; lsn<SS6> PMID:19571114; 1 more
- capt (capulet): capt<unspecified> (germline clone) PMID:10985383
- TSG101 (Tumor susceptibility gene 101): TSG101<2> PMID:19571114
- Syx7 (Syntaxin 7): Syx7<1> (germline clone) PMID:18685079
- jagn (jagunal): jagn<Q21X> (germ-line clone) PMID:17389229
- Ykt6 (YKT6 v-SNARE): Ykt6<C> (decreased number, germline clone) PMID:34856414

Phenotype: yolk granule
